# progeroid syndrome

Organism: Xenopus laevis
Source: Alliance of Genome Resources disease annotations
Evidence codes: IEA electronic annotation

A syndrome that is characterized by the premature onset of age-related pathologies.

Associated genes (1):
- recql.L (RecQ like helicase L homeolog): implicated via orthology, IEA based on RECQL (Hsa)

Further genes annotated to more specific terms (16):
pdgfrb.S, lmna.S, mtx2.S, pold1.L, wrn.L, gh1.L, slc25a24.S, banf1.S, sprtn.S, banf1.L, slc25a24.L, ercc4.L, lmna.L, mtx2.L, gh1.S, polr3a.L

Identifier: DOID:0081332
Synonyms: progeroid disease; progeroid syndromes
Parent terms: is a syndrome
Child terms with annotated genes: XFE progeroid syndrome (1); Wiedemann-Rautenstrauch syndrome (1); Nestor-Guillermo progeria syndrome (2); progeria (14); Werner syndrome (3)
